# NONHSAG017331

Organism: Homo sapiens
Source: miEAA, NPInter mature

microRNAs (3):
- hsa-miR-217-5p
- hsa-miR-363-5p
- hsa-miR-367-3p
